Compound: ketanserin
Species: Rattus norvegicus
Database: DrugCentral

Targets (10):
- Adra1b (adrenoceptor alpha 1B): pIC50 7.82; gpcr
- Drd2 (dopamine receptor D2): pKi 6.44; gpcr
- Htr7 (5-hydroxytryptamine receptor 7): antagonist; pKi 6.7; gpcr
- Htr2c (5-hydroxytryptamine receptor 2C): pKi 7.3; gpcr
- Htr2b (5-hydroxytryptamine receptor 2B): pKi 9.4; gpcr
- Htr2a (5-hydroxytryptamine receptor 2A): pKi 9.33; gpcr
- Adra1d (adrenoceptor alpha 1D): pIC50 7.82; gpcr
- Adra1a (adrenoceptor alpha 1A): pIC50 7.82; gpcr
- Htr1a (5-hydroxytryptamine receptor 1A): pKi 5.74; gpcr
- Htr1b (5-hydroxytryptamine receptor 1B): pKi 5.72; gpcr
